autosomal recessive spinocerebellar ataxia 2
Homo sapiens, Alliance of Genome Resources disease annotations

An autosomal recessive cerebellar ataxia that is characterized by juvenile onset of progressive cerebellar ataxia, axonal sensorimotor peripheral neuropathy, and increased serum alpha-fetoprotein, and has material basis in homozygous or compound heterozygous mutation in the senataxin gene on chromosome 9q34.

Identifier: DOID:0080061
Synonyms: Cerebellar Hypoplasia, Nonprogressive Norman Type; Cerebelloparenchymal Disorder III; congenital cerebellar granular cell hypoplasia and mental retardation; CPD3; CPD III; PMPCA-RELATED CONDITION
Parent terms: is a autosomal recessive cerebellar ataxia; is a primary cerebellar degeneration
Evidence codes: IAGP association of genotype and phenotype

Associated genes (1):
- PMPCA (peptidase, mitochondrial processing subunit alpha): implicated, IAGP
